Transcription factor: HOXB1 (homeobox B1)
Species: Homo sapiens
Database: ChEA3 tissue library, brain
Content: genes co-expressed with the factor in samples of this tissue

Co-expressed genes (300):
CRABP2, HOXA1, SACK1A, HOXB3, SERPINF2, HOXD3, FREM2, DSP, SKAP2, VGLL1, SACK1B, CLDN6, HOXB4, ESRP1, BNC1, LIPK, CDH1, PKP2, SPSB4, HAPLN1, KRT18, AL133244.1, RBP1, PBX1, P2RX3,
OR13H1, KRT8, PRTG, EPCAM, KRTAP19-1, SEMA3D, IGF2BP1, ANO9, RPS20P35, IGDCC3, RP11-145O15.2, KANK4, AC069513.1, HTR3A, MDK, WDR86, IGF2, HAND1, FTH1P15, GRHL2, CDH3, HOXB5, GREB1, CTSV, SLC6A18,
SP6, CTB-60B18.23, SPINT1, SNX18, LRRN1, RHOXF1P3, EDDM3A, PHOX2B, RBBP8NL, GATA3, RP6-43L17.2, TRIM71, CLDN7, ONECUT2, UTS2R, RHOXF1P2, FIGNL2, RHOXF1P1, DSC2, F11R, STK26, MFSD6L, RFX6, ARID3A, AP1M2,
RPS25, PABPC1, MTND1P9, HOXC4, CRISP3, ISYNA1, WNT6, KRT19, SLC2A3, ACKR3, MTRNR2L6, CHD4, ITGA9, GREB1L, ANXA3, HOXB2, GABRP, CRYGN, CD24, RARB, SLC7A2, ADAMTSL4, TBX3, OR5BH1P, NDNF,
AC009336.19, CTC-550M4.1, TMEM132E, GFRA1, PTPRF, LYPD6B, GDF6, CACNG6, PDZRN3, AMOT, OR7E99P, KDM1A, NUCLEOLIN, PRSS8, TNFSF8, ITGB6, VTCN1, RP11-476J6.1, BCAM, HOXB6, SPINDOC, MTND4P20, KDF1, SMARCC1, IGF2BP2,
KCNK5, LIN28B, ST14, KIF26A, CEMIP2, DSG2, SOX3, CHCHD2P6, ACVR2B, HOXD4, DAG1, QPRT, RPS13, ZNF703, GPC6, TP63, AC004556.1, HSPG2, PDLIM1, PHB2, CLCN5, GS1-184P14.2, CGB7, YAP1, OR2I1,
ALPK3, HMGA1, IRX3, MCCD1, TMEM190, CPB1, EPB41, RPL10A, CHRNA3, RAB25, RP11-407N17.3, CDX2, SEMA3C, POTEF, RPS9, RPS17, TPM1, NOP53, FERMT1, PLXNA2, LIN28A, RP11-203M5.6, HPGD, IGFBP2, LAPTM4B,
CGN, EIF4A1, ARHGEF34P, CSDE1, IQGAP2, RPL23, RPL35, RPL11, ARHGAP28, PRRC2C, CDC50B, PTBP1, YBX1, RPL6, FOXE3, SPINT2, SERBP1, HNRNPAB, RP11-512F24.1, SPMIP9, HNRNPH3, LAMA5, ZNF503, TINAGL1, ILF3,
RPL7A, SOX13, NKX1-1, RPL17, RP13-766D20.1, RP11-46I8.4, RCN1, RP11-864N7.2, TRAF4, NBEAL2, PALM2AKAP2, COL17A1, HES5, PAPPA2, CCDC60, PRR15, RPL37, FZD2, HNRNPD, CASR, IL9, LRP2, RPL12, RPL26, PBX2,
HIC2, RPL27, CECR2, SELL, LGALS16, TPSP2, RPL22, RPS24, CRYBG2, GAS2L1P1, RP11-241J12.1, WFIKKN1, MACROH2A2, CHRNB4, RPS2, JUP, RPL19, MEX3A, ZBED1P1, PKP3, RPL13A, ZNF664, KB-1269D1.8, ANKRD63, FRAS1,
PRSS12, RXRG, LCP1, RP11-475C16.1, SMARCD1, RPL4, BTF3, ENPEP, SMTNL2, IGKV2-29, OR5I1, HOXA2, HNRNPA3, RPL13, RPL30, RPL31P53, SEPTIN9, RPL24, RAD23B, ADGRG6, RPL36, RCOR2, RPL28, LGR4, RP5-854E16.2,
LHX3, RARA, MRPS16P2, CD1E, NR2F6, EIF3F, TSPAN18, HNRNPUL1, RPL31, RPL18, RPLP2, AC012078.2, AC096664.2, CRABP1, OR7E103P, BMF, PRSS22, COL18A1, BACH2, MYL7, HOXA5, NLRP7, KLHL13, EIF3A, MYO1B
